Organism: Mus musculus
Source: Gene Ontology annotations
Aspect: biological process
Evidence codes: IMP mutant phenotype

Genes annotated directly (2):
- Nkx2-3 (NK2 homeobox 3): acts upstream of or within, IMP (results in development of intestine) PMID:10926756
- Rorc (RAR-related orphan receptor gamma): acts upstream of or within, IMP PMID:15247480

Further genes annotated to more specific terms (11):
Ada, Artn, Cacnb4, Foxl1, Id2, Ikzf1, Ret, Stat5a, Stat5b, Tcf3, Tox

GO term: mucosa-associated lymphoid tissue development
The process whose specific outcome is the progression of mucosal-associated lymphoid tissue over time, from its formation to the mature structure. Mucosal-associated lymphoid tissue is typically found as nodules associated with mucosal epithelia with distinct internal structures including B- and T-zones for the activation of lymphocytes.
Identifier: GO:0048537
Synonyms: mucosal-associated lymphoid tissue development
Parent terms: is a tissue development; is a hematopoietic or lymphoid organ development
Child terms with annotated genes: Peyer's patch development (13)
